Organism: Danio rerio
Source: Gene Ontology annotations
Aspect: biological process
Evidence codes: IGI genetic interaction; IMP mutant phenotype

Genes annotated directly (14):
- gabra1 (gamma-aminobutyric acid type A receptor subunit alpha1): involved in, IMP PMID:32205311
- ugp2a (UDP-glucose pyrophosphorylase 2a): involved in, IGI with ZFIN:ZDB-FISH-201109-2 PMID:31820119
- sap130b (Sin3A associated protein 130b): acts upstream of or within, IGI with ZFIN:ZDB-MRPHLNO-151116-6, ZFIN:ZDB-MRPHLNO-151116-7 PMID:25533962
- psd2 (pleckstrin and Sec7 domain containing 2): acts upstream of or within, IMP PMID:25533962
- kcnj10a (potassium inwardly rectifying channel subfamily J member 10a): acts upstream of or within, IMP PMID:27677466
- sncgb (synuclein, gamma b (breast cancer-specific protein 1)): acts upstream of or within, IMP PMID:22128150
- scn8aa (sodium channel, voltage gated, type VIII, alpha subunit a): acts upstream of or within, IMP PMID:17687633
- pogza (pogo transposable element derived with ZNF domain a): acts upstream of or within, IMP PMID:25533962
- setd5 (SET domain containing 5): acts upstream of or within, IMP PMID:25533962
- thnsl2 (threonine synthase-like 2): acts upstream of or within, IMP PMID:25533962
- sap130a (Sin3A associated protein 130 a): acts upstream of or within, IGI with ZFIN:ZDB-MRPHLNO-151116-6, ZFIN:ZDB-MRPHLNO-151116-7 PMID:25533962
- col6a1 (collagen, type VI, alpha 1): acts upstream of or within, IMP PMID:34992716
- slc1a2b (solute carrier family 1 member 2b): acts upstream of or within, IMP PMID:22094018
- ugp2b (UDP-glucose pyrophosphorylase 2b): involved in, IGI with ZFIN:ZDB-FISH-201109-2 PMID:31820119

GO term: larval locomotory behavior
Locomotory behavior in a larval (immature) organism.
Identifier: GO:0008345
Synonyms: larval locomotory behaviour
Parent terms: is a locomotory behavior; is a larval behavior
